absent mandibular coronoid process
Mus musculus, Mouse Genome Informatics, Mammalian Phenotype annotations of single-gene genotypes

absence of the thin, flattened, triangular eminence that arises from the upper surface of the mandibular ramus (perpendicular portion)

Identifier: MP:0004912
Parent terms: is a abnormal mandibular coronoid process morphology

Genes whose perturbation gives this phenotype (9):
- Chrd (chordin): Chrd<tm1Emdr>/Chrd<tm1Emdr> PMID:12810603
- Dlx5 (distal-less homeobox 5): Dlx5<tm1Levi>/Dlx5<tm1Levi> PMID:10433909
- Dlx6 (distal-less homeobox 6): Dlx6<tm1Jlr>/Dlx6<tm1Jlr> PMID:18697905
- Far (first arch): Far/Far PMID:7440954
- Hhat (hedgehog acyltransferase): Hhat<Tg(TFAP2A-cre)1Will>/Hhat<Tg(TFAP2A-cre)1Will> PMID:23055936
- Otx2 (orthodenticle homeobox 2): Otx2<tm1Sia>/Otx2<+> PMID:7590242
- Pax9 (paired box 9): Pax9<tm1Rbal>/Pax9<tm1Rbal> PMID:9732271; Pax9<tm1.1(Osr2)Jian>/Pax9<tm1.1(Osr2)Jian> PMID:21420399
- Rspo2 (R-spondin 2): Rspo2<tm1Nuv>/Rspo2<tm1Nuv> PMID:21237142; Rspo2<tm1Suda>/Rspo2<tm1Suda> PMID:19233133
- Tbx1 (T-box 1): Tbx1<tm1Pa>/Tbx1<tm1Pa> PMID:11242110
